Organism: Homo sapiens
Source: miEAA, miRTarBase mature

microRNAs (31):
hsa-miR-1234-3p, hsa-miR-125a-3p, hsa-miR-1307-3p, hsa-miR-130a-3p, hsa-miR-130b-3p, hsa-miR-142-3p, hsa-miR-143-5p, hsa-miR-193a-3p, hsa-miR-193b-3p, hsa-miR-20b-3p, hsa-miR-23a-3p, hsa-miR-296-3p, hsa-miR-301a-3p, hsa-miR-301b-3p, hsa-miR-3666, hsa-miR-378a-5p, hsa-miR-383-5p, hsa-miR-3934-5p, hsa-miR-4295, hsa-miR-454-3p, hsa-miR-4638-5p, hsa-miR-4671-3p, hsa-miR-502-5p, hsa-miR-6073, hsa-miR-640,
hsa-miR-6499-3p, hsa-miR-6790-3p, hsa-miR-6821-3p, hsa-miR-7107-5p, hsa-miR-764, hsa-miR-93-5p

microRNA set: IRF1
